Relations of Homo sapiens TOP2B in curated interaction databases, through Pathway Commons

TOP2B interacts with ACE2 (BioGRID) [PMID 36057605]; ACTB (BioGRID) [PMID 35831314]; ACTL6A (BioGRID/HPRD) [PMID 12837248, 35831314]; ADAR (BioGRID) [PMID 32433965]; ADARB1 (BioGRID) [PMID 32433965]; ANLN (BioGRID) [PMID 31586073]; APEX1 (BioGRID) [PMID 34079125]; AR (BioGRID) [PMID 35785414]; ARID1A (BioGRID/HPRD) [PMID 12837248, 35831314]; ASB3 (IntAct/BioGRID) [PMID 28514442, 33961781]; ATG16L1 (BioGRID) [PMID 30196744]; ATM (BioGRID) [PMID 32015321]; BARD1 (BioGRID) [PMID 34610268]; BAZ1B (BioGRID/HPRD) [PMID 12837248, 22939629]; BECN1 (BioGRID) [PMID 28345663]; BIRC3 (BioGRID) [PMID 30948266]; BRCA1 (BioGRID) [PMID 34610268]; BRD2 (BioGRID) [PMID 30554943]; BRD3 (BioGRID) [PMID 30554943]; BRD4 (BioGRID) [PMID 30554943, 32416067]; BTRC (BioGRID) [PMID 32015321]; CALD1 (BioGRID) [PMID 35271311]; CAPRIN1 (BioGRID) [PMID 35271311]; CAPZB (BioGRID) [PMID 35271311]; CBX1 (IntAct/BioGRID) [PMID 26496610, 35271311].
TOP2B interacts with CBX3 (BioGRID) [PMID 34079125]; CCNF (BioGRID) [PMID 36114006]; CD3E (BioGRID/HPRD) [PMID 8626450]; CDC42 (BioGRID) [PMID 31871319]; CENPA (BioGRID) [PMID 34079125]; CEP164 (IntAct/BioGRID) [PMID 26638075]; CFTR (IntAct) [PMID 36012204]; CHAF1A (BioGRID/HPRD) [PMID 12837248, 35831314]; CHD3 (BioGRID) [PMID 28977666]; CHD4 (BioGRID) [PMID 28977666, 32744500]; CHMP4C (BioGRID) [PMID 31586073]; CIT (BioGRID) [PMID 31586073]; COIL (BioGRID) [PMID 34079125]; COX15 (IntAct/BioGRID) [PMID 29128334]; CSNK1D (BioGRID) [PMID 32015321]; CSNK2B (BioGRID/HPRD) [PMID 11710515, 35271311]; CTCF (BioGRID) [PMID 19450526]; CUL5 (IntAct/BioGRID) [PMID 21145461, 28514442, 33961781]; CUL7 (BioGRID) [PMID 24711643]; DAXX (IntAct/BioGRID) [PMID 26496610]; DCAF4 (BioGRID) [PMID 37689310]; DCPS (BioGRID) [PMID 29478914]; DDB2 (BioGRID) [PMID 37689310]; DDX23 (BioGRID) [PMID 34079125]; DLST (IntAct/BioGRID) [PMID 29128334].
TOP2B interacts with DNAJC21 (BioGRID) [PMID 35271311]; DNAJC8 (BioGRID) [PMID 33957083]; DOT1L (BioGRID) [PMID 35850772]; ECT2 (BioGRID) [PMID 31586073]; EFTUD2 (BioGRID) [PMID 28515276]; EIF3E (IntAct/BioGRID) [PMID 26496610]; EIF6 (BioGRID) [PMID 24778252]; EP300 (BioGRID) [PMID 30110629]; ERCC6 (BioGRID) [PMID 26030138]; ERG (BioGRID) [PMID 24591637]; ESR1 (IntAct/BioGRID) [PMID 16794079, 21182205]; EZH2 (BioGRID) [PMID 27634302]; FANCD2 (BioGRID) [PMID 31180492]; FBL (BioGRID) [PMID 34079125]; FBXW7 (BioGRID) [PMID 33658012]; FHIP2A (IntAct) [PMID 34882091]; FKBP5 (BioGRID) [PMID 35271311]; FOXC1 (BioGRID) [PMID 34551306]; FOXD3 (IntAct/BioGRID) [PMID 25609649]; FTL (BioGRID) [PMID 33961781]; G3BP2 (BioGRID) [PMID 35271311]; GATA3 (IntAct/BioGRID) [PMID 34591612]; GLYR1 (BioGRID) [PMID 26344197]; GPATCH4 (IntAct/BioGRID) [PMID 28514442]; GRHL1 (IntAct) [PMID 35013237].
TOP2B interacts with GRWD1 (BioGRID) [PMID 29991511]; H1-4 (BioGRID) [PMID 33961781]; H2AZ1 (BioGRID) [PMID 35271311]; H2BC10 (BioGRID) [PMID 34079125]; H2BC21 (BioGRID) [PMID 35271311]; H2BC4 (BioGRID) [PMID 34079125]; H2BC6 (BioGRID) [PMID 34079125]; H2BC7 (BioGRID) [PMID 34079125]; H2BC8 (BioGRID) [PMID 34079125]; H3-3A (BioGRID) [PMID 36089195]; H3-3B (BioGRID) [PMID 36089195]; H3C1 (BioGRID) [PMID 34079125, 36089195]; H3C10 (BioGRID) [PMID 34079125, 36089195]; H3C11 (BioGRID) [PMID 34079125, 36089195]; H3C12 (BioGRID) [PMID 34079125, 36089195]; H3C2 (BioGRID) [PMID 34079125, 36089195]; H3C3 (BioGRID) [PMID 34079125, 36089195]; H3C4 (BioGRID) [PMID 34079125, 36089195]; H3C6 (BioGRID) [PMID 34079125, 36089195]; H3C7 (BioGRID) [PMID 34079125, 36089195]; H3C8 (BioGRID) [PMID 34079125, 36089195]; H4C1 (BioGRID) [PMID 30804502]; H4C11 (BioGRID) [PMID 30804502]; H4C12 (BioGRID) [PMID 30804502]; H4C13 (BioGRID) [PMID 30804502].
TOP2B interacts with H4C14 (BioGRID) [PMID 30804502]; H4C15 (BioGRID) [PMID 30804502]; H4C16 (BioGRID) [PMID 30804502]; H4C2 (BioGRID) [PMID 30804502]; H4C3 (BioGRID) [PMID 30804502]; H4C4 (BioGRID) [PMID 30804502]; H4C5 (BioGRID) [PMID 30804502]; H4C6 (BioGRID) [PMID 30804502]; H4C8 (BioGRID) [PMID 30804502]; H4C9 (BioGRID) [PMID 30804502]; HBP1 (BioGRID) [PMID 29911972]; HDAC1 (BioGRID/HPRD) [PMID 11062478, 11136718]; HDAC2 (BioGRID) [PMID 11062478]; HDAC3 (BioGRID) [PMID 22939629]; HMGA1 (BioGRID) [PMID 35271311]; HMGB1 (IntAct/BioGRID) [PMID 29721183]; HMGN5 (BioGRID) [PMID 35271311]; HNRNPR (BioGRID) [PMID 22939629]; HSD3B2 (IntAct/BioGRID) [PMID 28514442, 33961781]; HSPA4 (BioGRID) [PMID 35831314]; IFI16 (BioGRID) [PMID 25693804]; IK (BioGRID) [PMID 22939629]; ISG15 (BioGRID) [PMID 33024031]; JUN (IntAct) [PMID 25609649]; KAT2B (HPRD) [PMID 19303849].
TOP2B interacts with KIF14 (BioGRID) [PMID 31586073]; KIF20A (BioGRID) [PMID 31586073]; KIF23 (BioGRID) [PMID 31586073]; KLHL20 (BioGRID) [PMID 33961781]; LAMTOR5 (BioGRID) [PMID 23241634]; LGALS9 (BioGRID) [PMID 31995728]; LMNA (BioGRID) [PMID 34079125]; LOXL2 (BioGRID) [PMID 31409639]; LRRC31 (BioGRID) [PMID 33005030]; LYN (BioGRID) [PMID 34079125]; MAPK3 (BIND/HPRD) [PMID 9155018]; MAU2 (BioGRID) [PMID 31010829]; MCM7 (BioGRID) [PMID 35831314]; MED15 (BioGRID) [PMID 35271311]; MED24 (BioGRID) [PMID 35271311]; MED27 (BioGRID) [PMID 35271311]; MEN1 (BioGRID) [PMID 35850772]; METTL14 (BioGRID) [PMID 36597993]; MKRN2 (BioGRID) [PMID 32460013]; MOB2 (BioGRID) [PMID 37536630]; MSH2 (BioGRID) [PMID 22939629]; MTA2 (BioGRID) [PMID 11062478]; MYC (BIND/BioGRID) [PMID 12808131, 29467282, 36424410]; MYH10 (BioGRID) [PMID 35831314]; NAA40 (BioGRID) [PMID 33916271].
TOP2B interacts with NAPA (IntAct/BioGRID) [PMID 30833792]; NCBP2 (IntAct) [PMID 32960270]; NCL (BioGRID) [PMID 35831314]; NCSTN (BioGRID) [PMID 22939629]; NECAP1 (BioGRID) [PMID 35271311]; NIFK (BioGRID) [PMID 34079125]; NLE1 (BioGRID) [PMID 37689310]; NOP56 (BioGRID) [PMID 34079125]; NOTCH1 (IntAct/BioGRID) [PMID 23022380]; NPM1 (BioGRID) [PMID 18212063, 35271311, 35831314]; NR2C2 (BioGRID) [PMID 30463901]; NTRK1 (BioGRID) [PMID 25921289]; NUCKS1 (BioGRID) [PMID 35271311, 35831314]; NUMA1 (BioGRID) [PMID 35271311]; NUP43 (BioGRID) [PMID 37689310]; NUPR1 (BioGRID) [PMID 32780723]; OBSL1 (BioGRID) [PMID 24711643]; OTUD6A (BioGRID) [PMID 35768646]; PARP1 (BioGRID/HPRD) [PMID 16794079, 19303849, 34079125, 35013556, 35271311, 35831314]; PDCD4 (BioGRID) [PMID 29395067]; PDS5A (BioGRID) [PMID 31010829]; PIAS4 (BioGRID) [PMID 33188014, 33961781]; PIPSL (BioGRID) [PMID 33961781]; PLAUR (IntAct/BioGRID) [PMID 28514442, 33961781]; PLEKHA4 (BioGRID) [PMID 31091453].
TOP2B interacts with PML (BioGRID) [PMID 18212063]; POLE3 (BioGRID) [PMID 26344197]; POLR1E (BioGRID) [PMID 34079125]; POLR1G (BioGRID) [PMID 34079125]; PPA1 (HPRD) [PMID 19303849]; PPARG (BioGRID) [PMID 30699358]; PRC1 (BioGRID) [PMID 31586073]; PRKCD (IntAct) [PMID 16611985]; PRKDC (HPRD) [PMID 19303849]; PRKN (BioGRID) [PMID 35256949]; PSMB5 (BioGRID) [PMID 33188014]; PSMD14 (BioGRID) [PMID 33188014]; PSPC1 (BioGRID) [PMID 35271311]; PTGES3 (BioGRID) [PMID 33961781]; PYHIN1 (BioGRID) [PMID 28077445]; RAD18 (BioGRID) [PMID 31076518]; RAD50 (BioGRID) [PMID 35831314]; RANBP2 (BioGRID) [PMID 18394993]; RARA (BioGRID) [PMID 18212063, 35271311, 35831314]; RBM14 (BioGRID) [PMID 22939629]; RBM39 (BioGRID) [PMID 28302793]; RBX1 (BioGRID) [PMID 30349055, 32015321]; RHOA (BioGRID) [PMID 31871319]; RHOB (BioGRID) [PMID 31871319]; RHOBTB1 (BioGRID) [PMID 31871319].
TOP2B interacts with RHOBTB2 (BioGRID) [PMID 31871319]; RHOF (BioGRID) [PMID 31871319]; RHOH (BioGRID) [PMID 31871319]; RHOJ (BioGRID) [PMID 31871319]; RHOV (BioGRID) [PMID 31871319]; RND2 (BioGRID) [PMID 31871319]; RNF4 (BioGRID) [PMID 29180619, 33188014]; RPA1 (BioGRID) [PMID 24332808]; RPA2 (BioGRID) [PMID 24332808]; RPA3 (BioGRID) [PMID 24332808]; RPL10 (IntAct/BioGRID) [PMID 26496610]; RPL31 (BioGRID) [PMID 34079125]; RPL5 (BioGRID) [PMID 35271311]; RPS16 (BioGRID) [PMID 35271311]; RPS24 (BioGRID) [PMID 34079125]; RPS6 (BioGRID) [PMID 34079125]; RYBP (IntAct) [PMID 34316702]; S100A9 (BioGRID) [PMID 22939629]; SCARNA22 (BioGRID) [PMID 22751105]; SENP3 (BioGRID) [PMID 33961781]; SEPTIN7 (BioGRID) [PMID 22939629]; SFPQ (BioGRID) [PMID 22939629]; SIRT6 (BioGRID) [PMID 34244565]; SMARCA2 (BioGRID/HPRD) [PMID 12837248, 22939629, 35831314]; SMARCA4 (BioGRID/HPRD) [PMID 12837248, 22939629, 35831314].
TOP2B interacts with SMARCB1 (BioGRID/HPRD) [PMID 12837248, 22939629, 35831314]; SMARCC1 (BioGRID/HPRD) [PMID 12837248, 22939629, 35831314]; SMARCC2 (BioGRID/HPRD) [PMID 12837248, 22939629, 35831314]; SMARCD1 (BioGRID/HPRD) [PMID 12837248, 35831314]; SMARCD2 (BioGRID) [PMID 22939629]; SMARCE1 (BioGRID/HPRD) [PMID 12837248, 22939629, 35831314]; SMC3 (BioGRID) [PMID 31010829]; SMC5 (IntAct) [PMID 36373674]; SNRNP200 (BioGRID) [PMID 22939629]; SNRNP40 (BioGRID) [PMID 37689310]; SNRNP70 (BioGRID) [PMID 29802200]; SNRPE (BioGRID) [PMID 22939629]; SPICE1 (IntAct/BioGRID) [PMID 26638075]; SRP9 (BioGRID) [PMID 35271311]; SRPK2 (IntAct/BioGRID) [PMID 32707033]; SRRM1 (BioGRID) [PMID 16159877]; SRSF1 (BioGRID) [PMID 35831314]; SSRP1 (BioGRID) [PMID 35271311]; STAU1 (BioGRID) [PMID 30948266, 36232890]; STIP1 (BioGRID) [PMID 33239621]; SUMO1 (BioGRID/HPRD) [PMID 10862613]; SUMO2 (BioGRID) [PMID 19394292]; SUPT16H (BioGRID/HPRD) [PMID 12837248, 26344197]; TAF15 (BioGRID) [PMID 24981860]; TLE1 (BioGRID) [PMID 35831314].
TOP2B interacts with TOP1 (BioGRID) [PMID 26344197, 35271311]; TOP2A (BioGRID/HPRD) [PMID 8710863, 22939629, 35271311]; TOPBP1 (BioGRID/HPRD) [PMID 9461304]; TP53 (BioGRID/HPRD) [PMID 10666337, 34795231]; TRIM28 (BioGRID) [PMID 29955894]; TRIM52 (BioGRID) [PMID 33961781]; TRIM67 (BioGRID) [PMID 36215168]; UBE2I (BioGRID) [PMID 10862613, 15561718]; UNK (BioGRID) [PMID 25737280]; USF1 (IntAct/BioGRID/HPRD) [PMID 19303849]; USP11 (BioGRID) [PMID 36490346]; USP7 (BioGRID) [PMID 36243803]; UVRAG (IntAct) [PMID 20562859]; VAMP4 (IntAct/BioGRID) [PMID 30021884]; VDR (HPRD) [PMID 12837248]; VIRMA (BioGRID) [PMID 29507755]; VRK1 (BioGRID) [PMID 35271311]; WAS (IntAct) [PMID 29248492]; WWP2 (BioGRID) [PMID 31048545]; XPC (BioGRID) [PMID 22939629]; XPO1 (HPRD) [PMID 12821127]; XRCC5 (HPRD) [PMID 12393188, 19303849]; XRCC6 (BioGRID/HPRD) [PMID 19303849, 30585729]; ZBTB2 (BioGRID) [PMID 33301849]; ZMYND11 (BioGRID) [PMID 35705031].
TOP2B interacts with ZNF330 (BioGRID) [PMID 34079125]; ZNF451 (BioGRID) [PMID 33961781].
TOP2B is in a complex with ACTB (CORUM) [PMID 15607978]; ACTL6A (CORUM) [PMID 12837248]; ARID1A (CORUM) [PMID 12837248]; BAZ1B (CORUM) [PMID 12837248]; CHAF1A (CORUM) [PMID 12837248]; HSPA4 (CORUM) [PMID 15607978]; MYH10 (CORUM) [PMID 15607978]; NCL (CORUM) [PMID 15607978]; NONO (CORUM) [PMID 15607978]; NPM1 (CORUM) [PMID 15607978]; PARP1 (CORUM) [PMID 15607978]; RAD50 (CORUM) [PMID 15607978]; SMARCA2 (CORUM) [PMID 12837248]; SMARCA4 (CORUM) [PMID 12837248]; SMARCB1 (CORUM) [PMID 12837248]; SMARCC1 (CORUM) [PMID 12837248]; SMARCC2 (CORUM) [PMID 12837248]; SMARCD1 (CORUM) [PMID 12837248]; SMARCE1 (CORUM) [PMID 12837248]; SUPT16H (CORUM) [PMID 12837248]; TLE1 (CORUM) [PMID 15607978]; VDR (CORUM) [PMID 12837248].